neurodevelopmental disorder with hypotonia and variable intellectual and behavioral abnormalities
Homo sapiens, GenCC gene-disease validity submissions

Identifier: MONDO:0032829

Genes (1):
- POLR2A (RNA polymerase II subunit A): moderate (autosomal dominant, Ambry Genetics); definitive (autosomal dominant, ClinGen) PMID:10071215 PMID:30988016; strong (autosomal dominant, Labcorp Genetics (formerly Invitae)) PMID:31353023; definitive (autosomal dominant, G2P) PMID:31353023 PMID:33665635; 3 more
